Disease: liver cirrhosis
Species: Mus musculus
Database: Rat Genome Database disease ontology annotations
Description: Liver disease in which the normal microcirculation, the gross vascular anatomy, and the hepatic architecture have been variably destroyed and altered with fibrous septa surrounding regenerated or regenerating parenchymal nodules.
Identifier: DOID:5082
Synonyms: cirrhosis; cirrhosis of liver; hepatic cirrhoses; Hepatic Cirrhosis; Hepatic Fibrosis; liver cirrhoses
Parent terms: is a liver disease; is a Fibrosis
Child terms with annotated genes: Alpers-Huttenlocher syndrome (3); hypermanganesemia with dystonia 1 (1); primary biliary cholangitis (114); alcoholic liver cirrhosis (50); Experimental Liver Cirrhosis (926); Banti's Syndrome (4); Cryptogenic Cirrhosis (1); HEPATORENOCARDIAC DEGENERATIVE FIBROSIS (1); Congenital Hepatic Fibrosis (5); Familial Cirrhosis (1)
Further genes annotated only to more specific terms: 886
Evidence codes: EXP inferred from experiment; IDA direct assay; IEP expression pattern; IMP mutant phenotype; ISO sequence orthology

Genes annotated directly (314):
- Itih4: ISO PMID:24836184
- Ifng: IDA PMID:21664391; ISO PMID:12389079
- Gstm1: ISO PMID:20141739; ISO PMID:26548378
- Egr1 (early growth response 1): ISO PMID:22292946
- Tfpi: ISO PMID:23841464
- Lbp: ISO PMID:17918268
- Foxo3: ISO from CTD PMID:33372984
- Plau: ISO from CTD PMID:18481824
- Adipor2: IEP PMID:17006986
- Flt1: ISO from CTD PMID:11981751; ISO PMID:11981751
- Fgf7: ISO from CTD PMID:17692400
- Mir153: EXP from CTD PMID:22363424
- Mir203: EXP from CTD PMID:32659284
- Trpm7: ISO from CTD PMID:25150141
- Sparc: ISO from CTD PMID:23408952
- Tnf: ISO PMID:32626927; ISO from CTD PMID:38685136 | severity, ISO PMID:19695831
- Anks6: ISO from CTD PMID:23793029
- Pten (phosphatase and tensin homolog): IEP PMID:31907686; ISO from CTD PMID:26023714
- Slc13a4: ISO from CTD PMID:25226513
- Pcolce: ISO from CTD PMID:26396155
- Lox: ISO from CTD PMID:26396155
- Mir764: ISO from CTD PMID:22363424
- Loxl1: ISO from CTD PMID:30097701
- Fubp1: ISO PMID:25995247
- Ifnl3: treatment, ISO PMID:23145809
- Cd9: ISO from CTD PMID:26396155
- Gpt: severity, ISO PMID:30665287
- Smad7: ISO PMID:25602745
- Dhcr7: ISO from CTD PMID:24381012
- Farsb (phenylalanyl-tRNA synthetase, beta subunit): ISO from ClinVar
- Gch1: ISO PMID:16799985
- Il33: severity, IEP PMID:31200771; ISO PMID:31053540
- Serping1: ISO from CTD PMID:26396155
- Col5a2: ISO from CTD PMID:26396155
- Lpcat2: treatment, ISO PMID:23851051
- Col3a1: ISO from CTD PMID:11167689
- Spag9: ISO PMID:29344208
- Fbn1: ISO PMID:14661032; ISO from CTD PMID:26396155
- Jak2: severity, IEP PMID:26385087
- Fah: ISO from ClinVar PMID:11476670; ISO PMID:27510266
- Cyp1a2: ISO from CTD PMID:27565560
- Ager (advanced glycosylation end product-specific receptor): ISO PMID:22669512
- Tlr4: ISO PMID:12610323; ISO PMID:27061671 | treatment, ISO PMID:20006396; ISO PMID:26809353; ISO PMID:32626927
- Npc1: ISO from CTD PMID:22216111
- Vcam1: ISO PMID:32626927
- Mir29a: ISO from CTD PMID:38685136
- Rgs2: ISO PMID:19003918
- Mir155: ISO PMID:29420849
- Tlr3 (toll-like receptor 3): susceptibility, ISO PMID:26024592
- Casp9: IEP PMID:29105510
- Krt8: ISO PMID:11372009; ISO PMID:15368451; ISO from CTD PMID:20538000
- Hfe: ISO PMID:27816425
- Gclc: ISO PMID:22942279
- Fgfr4 (fibroblast growth factor receptor 4): ISO PMID:25860955
- Pmm2: ISO from ClinVar PMID:10571956
- Cldn1: severity, IEP PMID:21620107
- Cpeb4: ISO PMID:26627607
- Sod2: ISO from CTD PMID:32659284 | disease progression, ISO PMID:19731237
- Atg5: ISO from CTD PMID:33549628
- Ccr1: ISO PMID:19280268
- Jak1: treatment, IEP PMID:27439782
- Igf1: ISO from CTD PMID:38685136
- Spint1: ISO PMID:15086199
- Csf1r: exacerbates, ISO PMID:26437001
- Lpcat1: treatment, ISO PMID:23851051
- Abcb4: ISO from CTD PMID:18221819; ISO from ClinVar PMID:25741868 | severity, ISO PMID:18482588 | susceptibility, ISO PMID:19467940
- H2-Ab1: susceptibility, ISO PMID:11336748
- Kdr: disease progression, ISO PMID:27323788
- Gli3: ISO PMID:32319630
- Stat3: IMP PMID:22687286
- Cxcl14: ISO from CTD PMID:33069761
- Ccl5: severity, ISO PMID:20978355; ISO PMID:28011329 | treatment, IMP PMID:28011329
- Ccnd2: ISO PMID:33320844
- Lgals3bp: ISO from CTD PMID:26396155
- Mir376c: ISO from CTD PMID:22363424
- Nr1h4: severity, IMP PMID:19418582 | treatment, ISO PMID:30308196
- Igf1r: susceptibility, ISO PMID:24758241
- Ptgs2: severity, ISO PMID:29109031
- Mir200b (microRNA 200b): treatment, IMP PMID:28634212
- Cyp2r1: ISO from CTD PMID:24381012
- Vash1: ISO PMID:24390792 | treatment, ISO PMID:24390792
- Mmp13: IDA PMID:21382168
- Map1lc3a: ISO PMID:22895779
- Arrb2 (arrestin, beta 2): ISO PMID:17256744; ISO from CTD PMID:39197505
- Mir30a: ISO PMID:29587268
- Dnmt1 (DNA methyltransferase 1): ISO PMID:24211420
- Mir30b: ISO from CTD PMID:22363424
- Mir222: IEP PMID:22267590
- Atm: ISO from CTD PMID:36526012
- Pemt: ISO from CTD PMID:29416063
- Hsd11b2: ISO from CTD PMID:15199296
- Agt: ISO from CTD PMID:15613622; ISO PMID:21873937
- Ifna1: ISO from CTD PMID:18665156
- Cp: ISO from CTD PMID:25226513
- Adipoq: severity, ISO PMID:16115302
- Ephb2: ameliorates, IMP PMID:25784101
- Egfr: severity, ISO PMID:28650518
- Igfbp1: ISO from CTD PMID:26396155
- Il1rl1 (interleukin 1 receptor-like 1): severity, IEP PMID:31200771
- Mir193a (microRNA 193a): ISO PMID:24330766
- Vegfc: ISO PMID:18544126
- Hp: ISO PMID:21806828
- Rgn: ISO from CTD PMID:25226513
- Ctnnb1: ISO from CTD PMID:21047994
- Mical2: ISO from CTD PMID:32659284
- Rela: ISO PMID:32626927
- Serpina6: ISO from CTD PMID:25226513
- Cyp27a1: ISO from CTD PMID:24381012
- Smad3: ISO from CTD PMID:21605584
- F3: IMP PMID:21037076; ISO from CTD PMID:10216089 | severity, IMP PMID:28883694; ISO PMID:9863491 | treatment, ISO PMID:15946135; ISO PMID:34045968
- Mir200a: ISO PMID:32319630
- Wdr35: ISO PMID:18472094; ISO from ClinVar PMID:25741868
- Mir145a: IEP PMID:27289031
- Axin1: ISO PMID:31514071
- Reg3b: ISO PMID:10550309
- Alb: ISO from CTD PMID:17977396 | disease progression, ISO PMID:23285146
- Tgfbr1: ISO from CTD PMID:28560358
- Phkg2: ISO PMID:9384616
- Tug1: ISO from CTD PMID:37582412
- Mir223: ISO PMID:24595450; ISO PMID:25391771; ISO PMID:28646120 | severity, ISO PMID:28211229
- Jund: ISO from CTD PMID:17133482
- Tlr2: IMP PMID:24815695
- Slc22a8 (solute carrier family 22 (organic anion transporter), member 8): ISO from CTD PMID:25226513
- Mir146: ISO PMID:25805734 | exacerbates, ISO PMID:31086599
- Tgfb2: ISO PMID:30686515
- Pdia3 (protein disulfide isomerase associated 3): ISO PMID:24562544 | severity, ISO PMID:24562544
- Pot1a: ISO from ClinVar PMID:25741868
- Col1a2: ISO from CTD PMID:26396155
- Hnf4a: ISO PMID:20876809
- C1qb (complement component 1, q subcomponent, beta polypeptide): ISO from CTD PMID:26396155
- Pgf: ISO PMID:21520176
- Acta2: ISO from CTD PMID:24239723
- Postn: ISO from CTD PMID:32344006
- Pdgfb: ISO PMID:22407906; ISO PMID:22539040
- Gstt1: ISO PMID:26548378
- Drd4 (dopamine receptor D4): disease progression, ISO PMID:23298155
- H2-Eb1: susceptibility, ISO PMID:11336748
- Jag1: ISO from ClinVar PMID:11180599
- Mir152: ISO PMID:31258681
- Slc30a10: ISO from CTD PMID:22926781
- Ahr: ISO from CTD PMID:29416063
- Tmem67: ISO from ClinVar PMID:19466712; ISO from CTD PMID:19508969
- Pdgfd: ISO PMID:17397961
- Ren1: ISO from CTD PMID:15613622
- Cd163: ISO PMID:26339412 | exacerbates, ISO PMID:24623375
- Focad: ISO from CTD PMID:35864190
- Klf5: ISO from CTD PMID:33549628
- P2rx7: ISO from CTD PMID:32721574
- Thbs1: ISO from CTD PMID:18407596
- Vdr: IMP PMID:23622244 | severity, ISO PMID:30218108; ISO PMID:30683615
- Mir302c: ISO from CTD PMID:22363424
- Cnr1: ISO from CTD PMID:11433348
- Hhip (Hedgehog-interacting protein): IEP PMID:19815628
- Ccl2: ISO from CTD PMID:20697377; ISO PMID:32626927
- Igfbp2: ISO from CTD PMID:26396155
- Xrcc1: susceptibility, ISO PMID:23454624; ISO PMID:24018491; ISO PMID:29935355
- Nqo1: treatment, ISO PMID:29078262
- Il18: ISO PMID:12462332; ISO PMID:19740312 | severity, ISO PMID:19740312
- Mir122: ISO PMID:27528885
- Crp: ISO PMID:21806828
- Mthfr: susceptibility, ISO PMID:25987440
- Pnpla3: ISO PMID:20648474 | disease progression, ISO PMID:29674183 | severity, ISO PMID:31377187
- Il6: ISO from CTD PMID:12830005
- Mbl2: severity, ISO PMID:20570631 | susceptibility, ISO PMID:26857650
- Ace: ISO PMID:29085215 | severity, ISO PMID:19456900 | treatment, ISO PMID:28822808; ISO PMID:29335866
- Gpr137b-ps: EXP from CTD PMID:33069761
- Mapk14: exacerbates, IMP PMID:23271722
- Gc: ISO from CTD PMID:24381012
- Rbp4: severity, ISO PMID:17337499
- Adra1a: ISO from CTD PMID:16782692
- Abcb11: severity, ISO PMID:29755014
- Fgf2: ISO from CTD PMID:17093919
- Ldlr: ISO from CTD PMID:36108984
- Chrm3: ISO from CTD PMID:20197374
- Il1b: ISO PMID:32626927
- Entpd2: ISO PMID:15651265
- Fgfr2: ISO from CTD PMID:17692400
- Igf2: severity, ISO PMID:28650518
- Cyba: ISO from CTD PMID:25226513
- Gdf1: disease progression, ISO PMID:36268984
- Il10: ISO PMID:26909998 | severity, ISO PMID:27660094
- Pkhd1: IMP PMID:17519956
- Cxcl15: EXP from CTD PMID:15763341 | disease progression, ISO PMID:21731723
- Spp1 (secreted phosphoprotein 1): ISO from CTD PMID:16221502
- Mki67: ISO from CTD PMID:39716576
- Hc: disease progression, ISO PMID:15995705
- Vegfa: ISO from CTD PMID:11981751; ISO PMID:18544126; ISO PMID:26627607
- Itgb6: disease progression, ISO PMID:18221819
- Nppb: ISO PMID:9350073 | severity, ISO PMID:23940514
- Nos3: ISO PMID:10535886 | treatment, ISO PMID:12759254
- Cd36: ISO PMID:22648712
- Azin1: ISO PMID:21586232; ISO PMID:23291631
- Asl: ISO from ClinVar PMID:11747432
- Azgp1: ISO PMID:22625427; ISO PMID:26902423
- Vtn: ISO from CTD PMID:26396155
- Eln (elastin): severity, ISO PMID:22223197
- Hgf: ISO from CTD PMID:17097021
- Cpeb1: ISO PMID:26627607
- Mrtfa: ISO from CTD PMID:33779332 | ameliorates, IMP PMID:26693892
- Atp8b1: ISO from ClinVar
- Col1a1: ISO from CTD PMID:21863215
- Cygb: ISO PMID:11320098; ISO PMID:16581302
- Cyp3a13: ISO PMID:17973928
- Lgals3: ISO PMID:16549783
- Mir221: IEP PMID:22267590
- Cd14: ISO from CTD PMID:20353583
- Mmp1b: ISO PMID:16124044 | severity, ISO PMID:14606082
- Il18bp: disease progression, ISO PMID:12462332
- Il21: exacerbates, ISO PMID:24611989
- Vegfb: ISO from CTD PMID:39716576
- F2r: ISO from CTD PMID:21037076
- Vwf: ISO PMID:30609442; ISO PMID:31077821; ISO PMID:8477909 | treatment, ISO PMID:26972567
- Mir30c-1: EXP from CTD PMID:22363424
- Yy1: ISO from ClinVar PMID:25741868
- Pecam1: ISO PMID:22465620
- Hdac2: ISO from CTD PMID:27396813
- Commd1: ISO from CTD PMID:17919502
- Slc17a2: ISO from CTD PMID:25226513
- Cxcl10: ISO PMID:11418676 | disease progression, ISO PMID:29105936 | severity, ISO PMID:28067328
- Pdia6: ISO from ClinVar PMID:25741868
- Ccn2: ISO from CTD PMID:16652398 | ameliorates, IEP PMID:26946098; IMP PMID:36469291; ISO PMID:36469291
- Becn1: ISO PMID:22895779
- Fgf15: EXP from CTD PMID:28673684
- Cenpc1: ISO PMID:25220385
- Mir30c-2: ISO from CTD PMID:22363424
- Adar: ameliorates, ISO PMID:29018269
- Mir345: ISO from CTD PMID:36126797
- Arrb1: ISO from CTD PMID:26396155
- Mttp: ISO from ClinVar PMID:25741868
- Polg: ISO from ClinVar PMID:11431686
- Muc2: ISO PMID:22172882
- Rfxap: ISO from ClinVar PMID:22390233
- Alad: IEP PMID:6848403; ISO from CTD PMID:25226513
- Il27: ISO PMID:22230324
- Dcdc2a: ISO from ClinVar PMID:25557784
- Mettl3 (methyltransferase 3, N6-adenosine-methyltransferase complex catalytic subunit): ISO from CTD PMID:37236586
- Serpinh1: ISO from CTD PMID:24321339 | disease progression, IEP PMID:31612672; ISO PMID:24295791; ISO PMID:25111595 | treatment, IEP PMID:32410640; IMP PMID:24295791
- Serpine1: susceptibility, ISO PMID:25987440
- Mgll: ISO from CTD PMID:30301768
- Gpc3: ISO PMID:28801286
- Mmp2: ISO from CTD PMID:15763341 | treatment, ISO PMID:23411180
- Mir215: ISO from CTD PMID:22363424
- Glul: severity, ISO PMID:30950843
- Mir29c: ISO from CTD PMID:22363424
- Krt18: ISO from CTD PMID:20538000; ISO PMID:9011570 | severity, ISO PMID:29023872
- Ifnl2: treatment, ISO PMID:23145809
- Arnt: ISO from CTD PMID:22271822
- Plod2: ISO from CTD PMID:26396155
- Tgfb1: ISO from CTD PMID:21037076; ISO PMID:30686515
- Unc93b1 (unc-93 homolog B1, TLR signaling regulator): ISO from CTD PMID:25226513
- Rad50: treatment, ISO PMID:21893185
- Irf5: IMP PMID:27942586 | severity, ISO PMID:27942586
- Golm1: ISO PMID:21140449
- Socs1: exacerbates, IMP PMID:30097285
- Ggt1: ISO PMID:15997630 | disease progression, ISO PMID:27793641 | severity, ISO PMID:25254524
- Shc1: ISO from CTD PMID:32659284
- Vim: ISO from CTD PMID:25226513
- Edn1: ISO PMID:20628429
- Parp1: ISO PMID:25755481
- Muc17: ISO PMID:22172882
- Dgat1: treatment, IMP PMID:18000880
- Mir126a: ISO PMID:22574900
- Ptn: ISO PMID:18381592
- Reln: ISO PMID:18449964
- Tagln2: ISO from CTD PMID:25226513
- Hras: ISO PMID:7535324
- Mmp1a: ISO PMID:16124044 | severity, ISO PMID:14606082
- Cdh1: ISO from CTD PMID:32659284
- Tnfrsf1b: ISO from CTD PMID:20353583
- Slc6a4: susceptibility, ISO PMID:11236836
- Mir503: ISO from CTD PMID:22363424
- Klkb1: ISO PMID:14986822
- Gp1ba: treatment, ISO PMID:31851564
- Atp7b: ISO from CTD PMID:25134866; ISO from ClinVar PMID:25741868
- Pex6: ISO from ClinVar PMID:15542397
- Adamts13: severity, ISO PMID:16689760
- H2-Aa: susceptibility, ISO PMID:17845309; ISO PMID:23321320
- Mir21a: ameliorates, IEP PMID:26946098 | disease progression, IEP PMID:20625373; ISO PMID:30147020 | onset, ISO PMID:27320964 | treatment, ISO PMID:30419452
- Lamc2: ISO from CTD PMID:26396155
- Myc: IEP PMID:23770341
- Nppa: ISO from CTD PMID:15613622
- Mpo: disease progression, ISO PMID:19731237
- Lum: ISO from CTD PMID:26396155
- Pdgfa: ISO from ClinVar PMID:25741868
- H2-Pa: severity, ISO PMID:10203020
- Lgals1: ISO from CTD PMID:26396155
- Trmu: ISO from ClinVar PMID:19732863
- Mir875: ISO from CTD PMID:31617598
- Hif1a: ISO from CTD PMID:36126797
- Plaur: disease progression, ISO PMID:22098627
- Pvt1: ISO from CTD PMID:38685136
- Pik3cg: treatment, ISO PMID:29323718
- Thpo: ISO PMID:9794189
- Cnr2: ISO from CTD PMID:15765409
- Casp3 (caspase 3): IEP PMID:29105510
- Tgm2: severity, IEP PMID:31200771 | treatment, IMP PMID:31200771
- Smo: treatment, ISO PMID:22994359
- Apoa1 (apolipoprotein A-I): ISO PMID:27106140
- Pdcd10: ISO PMID:32186778
- Tfam: ISO from CTD PMID:38241915
- F5: ISO from CTD PMID:18485088 | disease progression, ISO PMID:10520855 | susceptibility, ISO PMID:26226452
- Slc22a30: EXP from CTD PMID:25226513
- F2: ISO from CTD PMID:10216089 | severity, ISO PMID:15726661; ISO PMID:29768734; ISO PMID:9863491
- A2m: ISO from CTD PMID:26396155
- Nfe2l2: ISO from CTD PMID:23793039 | treatment, ISO PMID:22732220
- Il2 (interleukin 2): treatment, IDA PMID:29698570
- Bambi: ISO from CTD PMID:30097701
- Icam1: ISO PMID:32626927 | susceptibility, ISO PMID:18233990
- Stat1: ISO from CTD PMID:17133483
- Slc25a13: ISO from ClinVar PMID:10369257
- Ido2: ISO from CTD PMID:32289347
- Casp8: IEP PMID:29105510
- Grk2: ISO PMID:17256744; ISO PMID:23742775
- Akap12: ISO PMID:23925424

Shown not to apply (2):
- Il10 : no association, ISO PMID:26909998; ISO PMID:27660094
- Ace : no association, ISO PMID:26681055
